positive regulation of extracellular exosome assembly
Xenopus tropicalis, Gene Ontology annotations

Any process that activates or increases the frequency, rate or extent of extracellular vesicular exosome assembly.

Identifier: GO:1903553
Synonyms: up regulation of extracellular vesicular exosome assembly; up-regulation of extracellular vesicular exosome assembly; upregulation of extracellular vesicular exosome assembly
Parent terms: is a positive regulation of organelle assembly; is a regulation of extracellular exosome assembly
Regulates: positively regulates extracellular exosome assembly
Aspect: biological process
Evidence codes: IBA biological aspect of ancestor

Genes annotated directly (1):
- sdc1 (syndecan 1): involved in, IBA
